Gene set: regulation of cell division (GO:0051302)
Species: Caenorhabditis elegans
Database: WormEnrichr library GO Biological Process GeneRIF Predicted zscore
Set type: genes predicted for the term from their co-expression with genes already linked to it

Genes (200):
F33E11.3, cye-1, meg-2, sup-17, ubr-5, efl-1, W06B4.1, C32D5.10, Y24F12A.1, T19B4.5, lin-36, nmy-2, hrde-1, mbtr-1, pup-2, gld-4, rnp-8, D1044.6, mip-2, deps-1, npp-21, C06A1.4, snpc-4, ergo-1, dsh-2,
nos-1, dnj-5, ctf-4, hmp-2, imb-3, mex-1, Y53F4B.9, sur-2, hpo-40, T24D1.2, him-1, hat-1, icp-1, glp-1, pig-1, F46B6.5, Y77E11A.7, mrp-4, patr-1, pash-1, ccep-97, ced-9, wago-1, pole-1, wdr-5.3,
drsh-1, imb-2, gon-4, sin-3, par-3, zif-1, kin-4, egg-3, mcm-4, lem-3, mcm-2, smc-3, ifet-1, cgh-1, rict-1, rga-3, ulp-2, npp-7, dna-2, F26G1.1, C08F8.3, hcf-1, ppm-1.D, nasp-2, smc-4,
dut-1, rme-2, W04A8.6, lex-1, sep-1, mcm-10, C50F2.2, T05F1.2, zyg-9, cdt-2, klp-19, ari-1.4, cbd-1, npp-8, srgp-1, emb-5, wee-1.3, isw-1, ubq-1, C50B6.3, athp-1, zyg-12, meg-1, rnr-1, nemp-1,
dpy-28, sun-1, F31F6.3, hcp-6, bltp-2, puf-11, mel-28, rsa-2, memi-1, mcd-1, crml-1, gld-3, chs-1, gon-14, orc-4, puf-5, sas-1, meg-3, C27D9.1, sqv-5, K12D12.5, F56C9.10, daf-18, trcs-2, F52B5.2,
mcm-7, tbc-2, K09E3.7, F31F6.1, pold-1, spt-16, meg-4, npp-10, lin-54, F23D12.2, scc-1, tbb-1, ani-1, egg-6, C49F5.6, spd-2, brf-1, npp-3, drp-1, mre-11, orc-1, Y57A10A.31, cyk-4, unc-71, hda-1,
nefr-1, apr-1, acs-13, ntl-2.2, ced-3, C50E3.5, act-2, tlk-1, mat-1, zwl-1, hcp-1, Y43E12A.3, citk-2, cdc-25.1, puf-3, ima-2, Y48G1C.8, plk-1, rcor-1, npp-9, tim-1, ect-2, mes-4, mex-5, ztf-20,
F56C9.6, F31F6.2, hcp-4, cpb-3, mcm-3, rif-1.1, cpg-1, xpo-1, gsox-1, hira-1, T07C4.3, dnsn-1, lotr-1, gla-3, samp-1, egg-1, mes-1, memi-2, usip-1, npp-14, him-17, pqn-59, sumv-1, zen-4, hsr-9
